Cockayne syndrome B
Rattus norvegicus, Alliance of Genome Resources disease annotations

A Cockayne syndrome that is characterized by severe physical and mental retardation, microcephaly, progressive neurologic and retinal degeneration, skeletal abnormalities, gait defects, and sun sensitivity with no increased frequency of cancer, and that has material basis in homozygous or compound heterozygous mutation in the gene encoding the group 6 excision repair cross-complementing protein on chromosome 10q11.

Identifier: DOID:0080908
Synonyms: Cockayne syndrome 2; COCKAYNE SYNDROME TYPE 2; Cockayne syndrome type B; Cockayne syndrome type II; CSB; group B Cockayne syndrome
Parent terms: is a Cockayne syndrome
Evidence codes: IEA electronic annotation; IMP mutant phenotype

Associated genes (1):
- Ercc6 (ERCC excision repair 6, chromatin remodeling factor): implicated, IMP (Ercc6<em1Cgen>) PMID:31644904; IMP PMID:31644904 | implicated via orthology, IEA based on ERCC6 (Hsa), RAD26 (Sce)
